Organism: Rattus norvegicus
Source: Alliance of Genome Resources disease annotations
Evidence codes: IEA electronic annotation

Associated genes (1):
- Spef2 (sperm flagellar and cilia associated 2): implicated via orthology, IEA based on SPEF2 (Hsa)

Disease: spermatogenic failure 43
A spermatogenic failure characterized by multiple morphologic abnormalities of the flagella resulting in absence of forward motility in spermatozoa and infertility that has material basis in homozygous or compound heterozygous mutation in the SPEF2 gene on chromosome 5p13.2.
Identifier: DOID:0111917
Synonyms: SPEF2-RELATED CONDITION; SPGF43
Parent terms: is a autosomal recessive disease; is a spermatogenic failure
